# pulmonary hyaline membrane formation

Organism: Mus musculus
Source: Mouse Genome Informatics, Mammalian Phenotype annotations of single-gene genotypes

abnormal presence of an eosinophilic hyaline (glass-like) material composed of fibrin, proteinaceous exudate and cellular debris, and lining or filling the alveoli, alveolar ducts and bronchioles; hyaline membranes block gas exchange and are usually found at autopsy in individuals that have died of respiratory distress syndrome in the neonatal stages

Genes whose perturbation gives this phenotype (1):
- Dpp4 (dipeptidylpeptidase 4): Dpp4<tm1.1(DPP4)Pbmj>/Dpp4<tm1.1(DPP4)Pbmj> PMID:28348219

Further genes annotated to more specific terms (1):
- Ace2 (angiotensin converting enzyme 2)

Identifier: MP:0011018
Parent terms: is a abnormal lung morphology
Child terms with annotated genes: increased susceptibility to pulmonary hyaline membrane formation (2)
